# resistance to chemicals: decreased (sodium dodecyl sulfate) (part 2 of 2)

Organism: Saccharomyces cerevisiae S288C
Source: Saccharomyces Genome Database phenotype annotations

Genes whose perturbation gives this phenotype, continued:
- PIP2: null, systematic mutation set, YPD PMID:32446380
- PKC1: reduction of function, classical genetics PMID:9395299
- POP2: null, homozygous diploid, systematic mutation set, sensitivity of 4, on a scale of 1-5 where 1 is least and 5 is most sensitive PMID:32066383
- PRP22: reduction of function, classical genetics, increased sensitivity to local plasma membrane and cell wall damage resulting from treatment with SD PMID:38388781
- PRP43: reduction of function, classical genetics, increased sensitivity to local plasma membrane and cell wall damage resulting from treatment with SD PMID:38388781
- PRS3: null, homozygous diploid, systematic mutation set, sensitivity of 1, on a scale of 1-5 where 1 is least and 5 is most sensitive PMID:32066383
- PTC1: null, classical genetics, increased sensitivity to local plasma membrane and cell wall damage resulting from treatment with SD PMID:38388781
- PXL1: null, classical genetics, YNB PMID:32389645
- RCY1: null, homozygous diploid, systematic mutation set, sensitivity of 5, on a scale of 1-5 where 1 is least and 5 is most sensitive PMID:32066383
- REG1: null, homozygous diploid, systematic mutation set, sensitivity of 3, on a scale of 1-5 where 1 is least and 5 is most sensitive PMID:32066383
- REI1: null, heterozygous diploid, systematic mutation set PMID:24360837
- RFA2: reduction of function, classical genetics, increased sensitivity to local plasma membrane and cell wall damage resulting from treatment with SD PMID:38388781
- RHO1: reduction of function, classical genetics, very sensitive to growth on plates with SDS at 25, 30 and 37 deg C PMID:32800898
- RIM101: null, classical genetics PMID:16524906
- RIM21: null, classical genetics PMID:16524906
- ROM2: null, homozygous diploid, systematic mutation set, sensitivity of 3, on a scale of 1-5 where 1 is least and 5 is most sensitive PMID:32066383
- ROT1: null, classical genetics, YPD plus sorbitol (0.6 M) PMID:15470097
- RPB3: reduction of function, classical genetics, increased sensitivity to local plasma membrane and cell wall damage resulting from treatment with SD PMID:38388781
- RPL13B: null, homozygous diploid, systematic mutation set, sensitivity of 2, on a scale of 1-5 where 1 is least and 5 is most sensitive PMID:32066383
- RPL19B: reduction of function, systematic mutation set PMID:34663920
- RPL35A: null, homozygous diploid, systematic mutation set, sensitivity of 2, on a scale of 1-5 where 1 is least and 5 is most sensitive PMID:32066383
- RPS14A: reduction of function, systematic mutation set PMID:34663920
- RRP6: conditional, classical genetics PMID:33439673; null, classical genetics, permissive temperature (30°C), hypersensitive; growth significantly restored by addition of 1M sorbitol PMID:33439673
- RSC1: null, homozygous diploid, systematic mutation set, sensitivity of 1, on a scale of 1-5 where 1 is least and 5 is most sensitive PMID:32066383
- RSC2: null, homozygous diploid, systematic mutation set, sensitivity of 3, on a scale of 1-5 where 1 is least and 5 is most sensitive PMID:32066383
- SAC3: null, homozygous diploid, systematic mutation set, sensitivity of 4, on a scale of 1-5 where 1 is least and 5 is most sensitive PMID:32066383
- SAC7: null, classical genetics, elevated temperature (35°C) PMID:17028344
- SEC3: conditional, classical genetics, elevated temperature (37°C), lethal on plates with SDS at 37 deg C PMID:32800898; null, classical genetics, slow growth on plates with SDS at both 25 and 30 deg C PMID:32800898; reduction of function, classical genetics, very sensitive to growth on plates with SDS at 25, 30 and 37 deg C PMID:32800898; 1 more
- SEN1: reduction of function, classical genetics, increased sensitivity to local plasma membrane and cell wall damage resulting from treatment with SD PMID:38388781
- SFL1: null, homozygous diploid, systematic mutation set, sensitivity of 1, on a scale of 1-5 where 1 is least and 5 is most sensitive PMID:32066383
- SGD1: reduction of function, classical genetics, increased sensitivity to local plasma membrane and cell wall damage resulting from treatment with SD PMID:38388781
- SGF29: null, homozygous diploid, systematic mutation set, sensitivity of 1, on a scale of 1-5 where 1 is least and 5 is most sensitive PMID:32066383
- SIC1: reduction of function, systematic mutation set PMID:34663920
- SIT4: null, homozygous diploid, systematic mutation set, sensitivity of 3, on a scale of 1-5 where 1 is least and 5 is most sensitive PMID:32066383; reduction of function, systematic mutation set PMID:34663920
- SLA1: reduction of function, systematic mutation set PMID:34663920
- SLG1: null, homozygous diploid, systematic mutation set, sensitivity of 1, on a scale of 1-5 where 1 is least and 5 is most sensitive PMID:32066383
- SLT2: null, classical genetics PMID:16362369; null, classical genetics PMID:21078184
- SLX5: null, homozygous diploid, systematic mutation set, sensitivity of 3, on a scale of 1-5 where 1 is least and 5 is most sensitive PMID:32066383
- SLX8: null, homozygous diploid, systematic mutation set, sensitivity of 1, on a scale of 1-5 where 1 is least and 5 is most sensitive PMID:32066383
- SMI1: reduction of function, classical genetics PMID:8289782
- SNF1: reduction of function, systematic mutation set PMID:34663920
- SNF7: null, homozygous diploid, systematic mutation set, sensitivity of 5, on a scale of 1-5 where 1 is least and 5 is most sensitive PMID:32066383; null, classical genetics, increased sensitivity to local plasma membrane and cell wall damage resulting from treatment with SD PMID:38388781
- SNF8: null, homozygous diploid, systematic mutation set, sensitivity of 5, on a scale of 1-5 where 1 is least and 5 is most sensitive PMID:32066383
- SPT4 (transcription elongation factor SPT4): null, homozygous diploid, systematic mutation set, sensitivity of 1, on a scale of 1-5 where 1 is least and 5 is most sensitive PMID:32066383
- SRB5: null, homozygous diploid, systematic mutation set, sensitivity of 3, on a scale of 1-5 where 1 is least and 5 is most sensitive PMID:32066383
- SRF1: null, homozygous diploid, systematic mutation set, sensitivity of 1, on a scale of 1-5 where 1 is least and 5 is most sensitive PMID:32066383
- SRN2: null, homozygous diploid, systematic mutation set, sensitivity of 5, on a scale of 1-5 where 1 is least and 5 is most sensitive PMID:32066383
- SSD1: null, classical genetics PMID:21078184
- SSK1: null, classical genetics PMID:21078184
- STB5 (Stb5p): null, systematic mutation set, YPD PMID:32446380
- STH1: reduction of function, classical genetics, increased sensitivity to local plasma membrane and cell wall damage resulting from treatment with SD PMID:38388781
- STP22: null, homozygous diploid, systematic mutation set, sensitivity of 5, on a scale of 1-5 where 1 is least and 5 is most sensitive PMID:32066383; null, classical genetics, increased sensitivity to local plasma membrane and cell wall damage resulting from treatment with SD PMID:38388781
- SWA2: null, classical genetics, increased sensitivity to local plasma membrane and cell wall damage resulting from treatment with SD PMID:38388781
- SWI3: reduction of function, systematic mutation set PMID:34663920
- SWI4: null, systematic mutation set, YPD PMID:32446380
- THR4: null, homozygous diploid, systematic mutation set, sensitivity of 2, on a scale of 1-5 where 1 is least and 5 is most sensitive PMID:32066383
- TOH1: null, homozygous diploid, systematic mutation set, sensitivity of 5, on a scale of 1-5 where 1 is least and 5 is most sensitive PMID:32066383
- TPD3: null, classical genetics, increased sensitivity to local plasma membrane and cell wall damage resulting from treatment with SD PMID:38388781
- TRP1: null, homozygous diploid, systematic mutation set, sensitivity of 5, on a scale of 1-5 where 1 is least and 5 is most sensitive PMID:32066383
- TRP4: null, classical genetics PMID:15490173; null, classical genetics, increased sensitivity to local plasma membrane and cell wall damage resulting from treatment with SD PMID:38388781
- TRP5: null, homozygous diploid, systematic mutation set, sensitivity of 5, on a scale of 1-5 where 1 is least and 5 is most sensitive PMID:32066383; null, classical genetics, increased sensitivity to local plasma membrane and cell wall damage resulting from treatment with SD PMID:38388781
- TUS1: null, homozygous diploid, systematic mutation set, sensitivity of 3, on a scale of 1-5 where 1 is least and 5 is most sensitive PMID:32066383
- UGP1: repressible, classical genetics PMID:9252577
- UTP5 (Utp5p): reduction of function, classical genetics, increased sensitivity to local plasma membrane and cell wall damage resulting from treatment with SD PMID:38388781
- VID22: null, homozygous diploid, systematic mutation set, sensitivity of 4, on a scale of 1-5 where 1 is least and 5 is most sensitive PMID:32066383
- VMA1: null, classical genetics, increased sensitivity to local plasma membrane and cell wall damage resulting from treatment with SD PMID:38388781
- VMA13: null, homozygous diploid, systematic mutation set, sensitivity of 4, on a scale of 1-5 where 1 is least and 5 is most sensitive PMID:32066383; null, classical genetics, increased sensitivity to local plasma membrane and cell wall damage resulting from treatment with SD PMID:38388781
- VMA2: reduction of function, systematic mutation set PMID:34663920
- VMA21: null, homozygous diploid, systematic mutation set, sensitivity of 5, on a scale of 1-5 where 1 is least and 5 is most sensitive PMID:32066383; null, classical genetics, increased sensitivity to local plasma membrane and cell wall damage resulting from treatment with SD PMID:38388781
- VMA3: null, homozygous diploid, systematic mutation set, sensitivity of 5, on a scale of 1-5 where 1 is least and 5 is most sensitive PMID:32066383
- VMA5: null, homozygous diploid, systematic mutation set, sensitivity of 4, on a scale of 1-5 where 1 is least and 5 is most sensitive PMID:32066383; null, classical genetics, increased sensitivity to local plasma membrane and cell wall damage resulting from treatment with SD PMID:38388781
- VMA9: null, classical genetics, increased sensitivity to local plasma membrane and cell wall damage resulting from treatment with SD PMID:38388781
- VPH2: null, classical genetics, increased sensitivity to local plasma membrane and cell wall damage resulting from treatment with SD PMID:38388781
- VPS1: null, homozygous diploid, systematic mutation set, sensitivity of 5, on a scale of 1-5 where 1 is least and 5 is most sensitive PMID:32066383
- VPS13: null, classical genetics, hypersensitivity to SDS is suppressed by treatment with butein, a flavonoid biosynthetic intermediat PMID:32708255; null, classical genetics, hypersensitivity to SDS is suppressed by treatment with corilagin, a tannin PMID:32708255; null, classical genetics, hypersensitivity to SDS is suppressed by treatment with enterobactin, a high affinity siderophore PMID:32708255; 6 more
- VPS16: null, homozygous diploid, systematic mutation set, sensitivity of 5, on a scale of 1-5 where 1 is least and 5 is most sensitive PMID:32066383; null, classical genetics, increased sensitivity to local plasma membrane and cell wall damage resulting from treatment with SD PMID:38388781
- VPS20: null, homozygous diploid, systematic mutation set, sensitivity of 5, on a scale of 1-5 where 1 is least and 5 is most sensitive PMID:32066383; null, classical genetics, increased sensitivity to local plasma membrane and cell wall damage resulting from treatment with SD PMID:38388781
- VPS24 (ESCRT-III subunit protein VPS24): null, homozygous diploid, systematic mutation set, sensitivity of 4, on a scale of 1-5 where 1 is least and 5 is most sensitive PMID:32066383; null, classical genetics, increased sensitivity to local plasma membrane and cell wall damage resulting from treatment with SD PMID:38388781
- VPS25: null, homozygous diploid, systematic mutation set, sensitivity of 5, on a scale of 1-5 where 1 is least and 5 is most sensitive PMID:32066383; null, classical genetics, increased sensitivity to local plasma membrane and cell wall damage resulting from treatment with SD PMID:38388781
- VPS33: null, homozygous diploid, systematic mutation set, sensitivity of 5, on a scale of 1-5 where 1 is least and 5 is most sensitive PMID:32066383
- VPS34: null, classical genetics, increased sensitivity to local plasma membrane and cell wall damage resulting from treatment with SD PMID:38388781
- VPS36: null, homozygous diploid, systematic mutation set, sensitivity of 5, on a scale of 1-5 where 1 is least and 5 is most sensitive PMID:32066383; null, classical genetics, increased sensitivity to local plasma membrane and cell wall damage resulting from treatment with SD PMID:38388781
- VPS38: null, homozygous diploid, systematic mutation set, sensitivity of 4, on a scale of 1-5 where 1 is least and 5 is most sensitive PMID:32066383
- VPS4: null, classical genetics, increased sensitivity to local plasma membrane and cell wall damage resulting from treatment with SD PMID:38388781
- VPS51 (Vps51p): null, homozygous diploid, systematic mutation set, sensitivity of 4, on a scale of 1-5 where 1 is least and 5 is most sensitive PMID:32066383
- VPS63: null, homozygous diploid, systematic mutation set, sensitivity of 5, on a scale of 1-5 where 1 is least and 5 is most sensitive PMID:32066383
- VPS64: null, homozygous diploid, systematic mutation set, sensitivity of 2, on a scale of 1-5 where 1 is least and 5 is most sensitive PMID:32066383
- VPS74: reduction of function, systematic mutation set PMID:34663920
- XRS2: null, homozygous diploid, systematic mutation set, sensitivity of 1, on a scale of 1-5 where 1 is least and 5 is most sensitive PMID:32066383
- YAP1: null, systematic mutation set, YPD PMID:32446380
- YCR087C-A: reduction of function, systematic mutation set PMID:34663920
- YDJ1 (type I HSP40 co-chaperone YDJ1): null, classical genetics, increased sensitivity to a 2 hour treatment with SDS PMID:39652584
- YDL041W: null, homozygous diploid, systematic mutation set, sensitivity of 1, on a scale of 1-5 where 1 is least and 5 is most sensitive PMID:32066383
- YDR008C: null, homozygous diploid, systematic mutation set, sensitivity of 1, on a scale of 1-5 where 1 is least and 5 is most sensitive PMID:32066383
- YDR149C: null, homozygous diploid, systematic mutation set, sensitivity of 1, on a scale of 1-5 where 1 is least and 5 is most sensitive PMID:32066383
- YDR290W: null, classical genetics PMID:21810245
- YGR022C: null, classical genetics PMID:21810245
- YGR160W: null, homozygous diploid, systematic mutation set, sensitivity of 1, on a scale of 1-5 where 1 is least and 5 is most sensitive PMID:32066383
- YKL136W: null, homozygous diploid, systematic mutation set, sensitivity of 1, on a scale of 1-5 where 1 is least and 5 is most sensitive PMID:32066383
- YLR358C: null, homozygous diploid, systematic mutation set, sensitivity of 2, on a scale of 1-5 where 1 is least and 5 is most sensitive PMID:32066383
- YLR374C: null, homozygous diploid, systematic mutation set, sensitivity of 1, on a scale of 1-5 where 1 is least and 5 is most sensitive PMID:32066383
- YNL296W: null, homozygous diploid, systematic mutation set, sensitivity of 3, on a scale of 1-5 where 1 is least and 5 is most sensitive PMID:32066383
- YOR331C: null, homozygous diploid, systematic mutation set, sensitivity of 5, on a scale of 1-5 where 1 is least and 5 is most sensitive PMID:32066383
- YPR123C: null, homozygous diploid, systematic mutation set, sensitivity of 3, on a scale of 1-5 where 1 is least and 5 is most sensitive PMID:32066383
- YPT31: null, homozygous diploid, systematic mutation set, sensitivity of 4, on a scale of 1-5 where 1 is least and 5 is most sensitive PMID:32066383
- YPT6: conditional, classical genetics, permissive temperature (30°C), indicative of a cell wall defect PMID:12401784; null, classical genetics, permissive temperature (25°C), indicative of a cell wall defect PMID:12401784

Parent terms: is a resistance to chemicals: decreased
